IDH DOWNREGULATION
Homo sapiens, Enrichr library Enrichr Users Contributed Lists 2020

Set type: gene lists contributed by users
Resource: https://maayanlab.cloud/Enrichr

Genes (104):
- AMIGO2 (adhesion molecule with Ig like domain 2)
- ANKRD55 (ankyrin repeat domain 55)
- APOC1 (apolipoprotein C1)
- AQP1 (aquaporin 1 (Colton blood group))
- ARHGAP12 (Rho GTPase activating protein 12)
- ATP1B2 (ATPase Na+/K+ transporting subunit beta 2)
- AXL (AXL receptor tyrosine kinase)
- CA2 (carbonic anhydrase 2)
- CAMKMT (calmodulin-lysine N-methyltransferase)
- CDC42EP4 (CDC42 effector protein 4)
- CDH12 (cadherin 12)
- CELA3A (chymotrypsin like elastase 3A)
- CELA3B (chymotrypsin like elastase 3B)
- CFI (complement factor I)
- CNTNAP1 (contactin associated protein 1)
- COLEC11 (collectin subfamily member 11)
- CRABP1 (cellular retinoic acid binding protein 1)
- CYB5A (cytochrome b5 type A)
- CYSTM1 (cysteine rich transmembrane module containing 1)
- DES (desmin)
- DOCK9 (dedicator of cytokinesis 9)
- ETNPPL (ethanolamine-phosphate phospho-lyase)
- ETV1 (ETS variant transcription factor 1)
- ETV4 (ETS variant transcription factor 4)
- FAM178B (family with sequence similarity 178 member B)
- FARP1 (FERM, ARH/RhoGEF and pleckstrin domain protein 1)
- FGD1 (FYVE, RhoGEF and PH domain containing 1)
- FGD6 (FYVE, RhoGEF and PH domain containing 6)
- FGF13 (fibroblast growth factor 13)
- FMNL2 (formin like 2)
- FST (follistatin)
- GALNT14 (polypeptide N-acetylgalactosaminyltransferase 14)
- GALNT5 (polypeptide N-acetylgalactosaminyltransferase 5)
- GCHFR (GTP cyclohydrolase I feedback regulator)
- GGT5 (gamma-glutamyltransferase 5)
- GSTO2 (glutathione S-transferase omega 2)
- HBA1 (hemoglobin subunit alpha 1)
- HBA2 (hemoglobin subunit alpha 2)
- HES7 (hes family bHLH transcription factor 7)
- HFE (homeostatic iron regulator)
- HOTAIRM1 (HOXA transcript antisense RNA, myeloid-specific 1)
- ID1 (inhibitor of DNA binding 1)
- IL1R1 (interleukin 1 receptor type 1)
- KCNH2 (potassium voltage-gated channel subfamily H member 2)
- LDHD (lactate dehydrogenase D)
- LINGO1 (leucine rich repeat and Ig domain containing 1)
- MAG (myelin associated glycoprotein)
- MARCKS (myristoylated alanine rich protein kinase C substrate)
- MGST1 (microsomal glutathione S-transferase 1)
- MS4A4A (membrane spanning 4-domains A4A)
- MS4A4E (membrane spanning 4-domains A4E)
- MYH10 (myosin heavy chain 10)
- MYLK3 (myosin light chain kinase 3)
- MYO5C (myosin VC)
- MYRF (myelin regulatory factor)
- NMU (neuromedin U)
- NR5A1 (nuclear receptor subfamily 5 group A member 1)
- NRCAM (neuronal cell adhesion molecule)
- P4HA2 (prolyl 4-hydroxylase subunit alpha 2)
- PALMD (palmdelphin)
- PCED1B (PC-esterase domain containing 1B)
- PCSK9 (proprotein convertase subtilisin/kexin type 9)
- PKP3 (plakophilin 3)
- PLA2G3 (phospholipase A2 group III)
- PLCD1 (phospholipase C delta 1)
- PLEKHH3 (pleckstrin homology, MyTH4 and FERM domain containing H3)
- PLS1 (plastin 1)
- PNMT (phenylethanolamine N-methyltransferase)
- PRKD1 (protein kinase D1)
- PRRT4 (proline rich transmembrane protein 4)
- PRTG (protogenin)
- REEP6 (receptor accessory protein 6)
- RNASE1 (ribonuclease A family member 1, pancreatic)
- RNF182 (ring finger protein 182)
- RNF43 (ring finger protein 43)
- SACK1A (scaffolding CK1 anchoring protein A)
- SALL2 (spalt like transcription factor 2)
- SELENBP1 (selenium binding protein 1)
- SLC15A3 (solute carrier family 15 member 3)
- SLC35D3 (solute carrier family 35 member D3)
- SLC6A19 (solute carrier family 6 member 19)
- SMARCA1 (SNF2 related chromatin remodeling ATPase 1)
- STAR (steroidogenic acute regulatory protein)
- STRA6 (signaling receptor and transporter of retinol STRA6)
- SYNPO (synaptopodin)
- TERT (telomerase reverse transcriptase)
- TGFBR3 (transforming growth factor beta receptor 3)
- TGM2 (transglutaminase 2)
- THPO (thrombopoietin)
- TLE2 (TLE family member 2, transcriptional corepressor)
- TMEM135 (transmembrane protein 135)
- TMEM145 (transmembrane protein 145)
- TMEM14B (transmembrane protein 14B)
- TMEM14C (transmembrane protein 14C)
- TMEM14DP (transmembrane protein 14D, pseudogene)
- TMEM14EP (transmembrane protein 14E, pseudogene)
- TMPRSS4 (transmembrane serine protease 4)
- TNFRSF1B (TNF receptor superfamily member 1B)
- USH1C (USH1 protein network component harmonin)
- WFIKKN1 (WAP, follistatin/kazal, immunoglobulin, kunitz and netrin domain containing 1)
- WWTR1 (WW domain containing transcription regulator 1)
- ZDHHC11 (zDHHC palmitoyltransferase 11)
- ZDHHC11B (zDHHC palmitoyltransferase 11B (putative))
- ZG16B (zymogen granule protein 16B)
